Phenotype: abnormal spiral limbus morphology
Species: Mus musculus
Database: Mouse Genome Informatics, Mammalian Phenotype annotations of single-gene genotypes
Description: any structural anomaly in the border of the spiral lamina, i.e. the thickened periosteum covering the upper plate of the bony spiral lamina of the cochlea
Identifier: MP:0004287
Synonyms: abnormal limbus laminae spiralis osseae; abnormal limbus spiralis
Parent terms: is a abnormal cochlea morphology
Child terms with annotated genes: absent spiral limbus (1); abnormal interdental cell morphology (2)

Genes whose perturbation gives this phenotype (6):
- Atp6v1b1 (ATPase, H+ transporting, lysosomal V1 subunit B1): Atp6v1b1<vtx>/Atp6v1b1<vtx> PMID:28934385
- cosa: cosa/cosa PMID:11769544
- Gabrb2 (gamma-aminobutyric acid type A receptor subunit beta 2): Gabrb2<tm1.1Twr>/Gabrb2<tm1.1Twr> PMID:17021187
- Naglu (alpha-N-acetylglucosaminidase (Sanfilippo disease IIIB)): Naglu<tm1Efn>/Naglu<tm1Efn> PMID:17712420
- Pou3f4 (POU domain, class 3, transcription factor 4): Pou3f4<tm1Cren>/Y PMID:10407036
- Slc26a4 (solute carrier family 26, member 4): Slc26a4<tm1Egr>/Slc26a4<tm1Egr> PMID:15320950

Further genes annotated to more specific terms (2):
Slc12a2, Tgfb2
